Transaminases
Homo sapiens, HGNC gene groups

Transaminases (or Aminotransferases) (Enzyme Commission [EC] 2.6.1.-) are pyridoxal 5′-phosphate–dependent enzymes that catalyze the transamination reactions between amino acid donor and keto acid acceptor substrates. References: PMID:35697072.

Identifier: HGNC group 3517
Child terms with annotated genes: Glutamic-oxaloacetic transaminase family (GOT) (3); Branched chain amino acid transaminase family (BCAT) (2); Glutamine--fructose-6-phosphate transaminase family (GFPT) (2); Glutamic--pyruvic transaminase family (GPT) (2)

Members (11):
AADAT, ABAT, AGXT, AGXT2, CISD1, KYAT1, KYAT3, OAT, PIGK, PSAT1, TAT

Further genes annotated to more specific terms (9):
- GFPT2 (glutamine--fructose-6-phosphate transaminase 2)
- GPT2 (glutamic--pyruvic transaminase 2)
- GPT (glutamic--pyruvic transaminase)
- BCAT1 (branched chain amino acid transaminase 1)
- GOT2 (glutamic-oxaloacetic transaminase 2)
- GOT1 (glutamic-oxaloacetic transaminase 1)
- GFPT1 (glutamine--fructose-6-phosphate transaminase 1)
- GOT1L1 (glutamic-oxaloacetic transaminase 1 like 1)
- BCAT2 (branched chain amino acid transaminase 2)
